Pteronotus davyi: curated Gene Ontology annotations
Source: UniProt-GOA
Evidence codes: ISS sequence or structural similarity

mitochondrial inner membrane (cellular component, GO:0005743)
- MT-CYB (Cytochrome b): located in, ISS
